Organism: Drosophila melanogaster
Source: Gene Ontology annotations
Aspect: biological process
Evidence codes: IBA biological aspect of ancestor

Genes annotated directly (2):
- CG8916 (uncharacterized protein): involved in, IBA
- Grd (Glycine receptor): involved in, IBA

GO term: inhibitory synapse assembly
The aggregation, arrangement and bonding together of a set of components to form an inhibitory synapse.
Identifier: GO:1904862
Synonyms: inhibitory synapse formation
Parent terms: is a synapse assembly
